Transcription factor: ZNF225 (zinc finger protein 225)
Species: Homo sapiens
Database: ChEA3, ARCHS4 co-expression library
Content: the 300 genes whose expression follows the factor's most closely across public RNA-seq samples

Co-expressed genes (300):
WDR97, CBLN4, EFCAB11, RNF152, SOCS5P5, DBET, SLC25A38P1, LARP4P, CBY3, SLC68A1, SPACA9, SMIM18, HSP90AA1, SOX14, SRRM1P2, ZNF556, SPON1, CIBAR1P1, HELB, HES1, CPT1C, ZBTB8B, PHB1P20, PLCE1, SOX2,
ZNF554, NTN1, NPAS3, ZNF70, CA5A, TCF23, CNKSR3, ZNF850, GLRX3P2, SLC35E3, KLK11, BEX5, SCRG1, FAM221A, RASSF10, BOLA2P1, FAM110D, NMNAT1, SLC47A1, GEMIN6, FABP7, PPIAL4F, GPR157, ZNF829, TRIM73,
RPL18AP7, ZNF506, TTC19, DDB2, KIF6, ZNF536, SLC51A, ZNF8, MTND4P30, TECTB, ZBTB8A, ZNF665, DHODH, ZNF774, ZNF713, KLF2P1, KIR3DX1, ACBD7, TCEAL9, ZNF793, SULT1C2, PTGES3P3, HERC2P8, CCDC122, B3GNT6,
HERC2P5, SPINK9, TMEM266, GANAB, SZRD1, PPP5D1P, AP4S1, NKX2-2, RPS6KA5, KCTD19, ZNF891, NMTRS-TGA3-1, IGHD1-1, IGHD1-14, IGHD1-20, IGHD1-26, IGHD1-7, IGHD1OR15-1A, IGHD1OR15-1B, IGHD2-21, IGHD4-11, IGHD4-17, IGHD4-23, IGHD4-4, IGHD4OR15-4A,
IGHD4OR15-4B, IGHD5-12, IGHD5-18, IGHD5-24, IGHD5-5, IGHD5OR15-5A, IGHD5OR15-5B, IGHD6-13, IGHD6-19, IGHD6-25, IGHD6-6, IGHD7-27, IGHVIII-22-2, TRBD1, TRDD1, TRDD2, TRDD3, TRIM60P10Y, ELOCP4, U2AF2, PLA2G4B, IGHD3OR15-3A, IGHD3OR15-3B, ATXN7L3, TSPY21P,
ELOCP13, KRTAP5-14P, PKD1L2, CA5B, IRAK1BP1, YWHAEP2, ZNF674, MTND3P3, RILPL1, TSPY16P, PCDHA4, GALR1, BTBD18, CMC2, TJAP1, IGHD2OR15-2A, IGHD2OR15-2B, ZNF785, HSP90AA2P, HSPA1A, NSRP1, ELOCP9, MPV17L, COL28A1, RUNX1T1,
CDY8P, TSLIG3C, OR7D2, TCEANC2, ATP6V0A2, ZKSCAN3, PAAF1, ZNF431, MTND3P20, BAG6, SNRPCP6, UPF1, PCDHGA6, ZNF19, GSDMA, MED15P9, C5AR2, HNRNPL, CEP112, SOX9, EMC3-AS1, NPFFR1, CFAP92, HCAR1, ODF2L,
NACC1, EIF4G1, ABCC9, PRRC2A, ZNF844, MOGS, RHBG, LRRC57, EIF4H, EGFL8, MINK1, ZNF445, TLCD2, SENP7, GTF2IRD2, DAND5, OR4K17, BBIP1, ZNF320, NOP9, TMC7, GRM3, USP5, SMG5, MORN3,
OPHN1, DCDC1, CATSPERQ, ID4, ELOCP10, ELOCP34, CDH8, ISY1-RAB43, UQCRHL, SHISA9, RPL19P18, MCF2L2, PSPN, HDGF, OR1X1P, PDCD6IPP2, PRKCSH, IGKV2D-36, FAM133A, ELOCP33, NELFB, GPR137C, MGAT4C, MAGI2, TMC2,
B3GALT1, SPRYD4, ATP5PBP1, KCNG4, HDLBP, TAOK2, FLII, BLTP2, MT-ATP8, FAM120A, NFE2L1, RAD23B, ZNF383, ALG10B, WDPCP, LRRC49, CCNB3P1, OLA1P3, CFAP210, TLL2, ZNF26, SDF4, INPPL1, NICN1, LRRC59,
EPHB1, SMAD9, SLC14A2, CDC42BPB, HNRNPA1P39, FAM227A, GOSR1, POU3F4, JUN, ACOT11, ORC4, ACTG1P9, P4HB, ZNF861P, ZNF542P, SND1, SLC4A8, AMD1P4, ZNF716, MROH8, PRPF19, INTU, PPP6R1, CRIPTOP1, YKT6,
ZNF99, ATP1A4, WDR1, CATSPERG, PTPA, DDX50P1, SEC61A1, RNFT2, TOGARAM2, IZUMO2, RND1, AGO3, CNR2, CAPNS1, YAF2, ICE2, GNB2, MGAT4B, RAB1B, OR7E94P, BCAS4, ZNF726, HNRNPUL2-BSCL2, GTF3C1, TMEM192
